embryonic forelimb morphogenesis (GO:0035115)
Homo sapiens, miEAA, GO Annotations indirect mature

microRNAs (144):
- hsa-let-7a-5p
- hsa-let-7b-5p
- hsa-let-7c-3p
- hsa-miR-101-3p
- hsa-miR-103a-3p
- hsa-miR-10a-3p
- hsa-miR-1226-3p
- hsa-miR-128-3p
- hsa-miR-133a-3p
- hsa-miR-1343-5p
- hsa-miR-136-5p
- hsa-miR-137-3p
- hsa-miR-144-3p
- hsa-miR-15a-5p
- hsa-miR-15b-5p
- hsa-miR-16-5p
- hsa-miR-183-5p
- hsa-miR-185-3p
- hsa-miR-187-5p
- hsa-miR-18a-3p
- hsa-miR-193a-5p
- hsa-miR-195-5p
- hsa-miR-200c-3p
- hsa-miR-204-5p
- hsa-miR-206
- hsa-miR-208a-3p
- hsa-miR-208b-3p
- hsa-miR-21-5p
- hsa-miR-210-3p
- hsa-miR-211-5p
- hsa-miR-2110
- hsa-miR-214-3p
- hsa-miR-22-3p
- hsa-miR-221-3p
- hsa-miR-222-3p
- hsa-miR-296-3p
- hsa-miR-29a-3p
- hsa-miR-302b-5p
- hsa-miR-302c-5p
- hsa-miR-302d-5p
- hsa-miR-30b-5p
- hsa-miR-3143
- hsa-miR-3147
- hsa-miR-3150a-3p
- hsa-miR-3162-3p
- hsa-miR-3175
- hsa-miR-3202
- hsa-miR-320a-3p
- hsa-miR-329-3p
- hsa-miR-335-5p
- hsa-miR-338-5p
- hsa-miR-3529-3p
- hsa-miR-3619-5p
- hsa-miR-362-3p
- hsa-miR-369-3p
- hsa-miR-3936
- hsa-miR-3938
- hsa-miR-3941
- hsa-miR-3960
- hsa-miR-421
- hsa-miR-424-5p
- hsa-miR-4270
- hsa-miR-4283
- hsa-miR-4287
- hsa-miR-4300
- hsa-miR-433-3p
- hsa-miR-4425
- hsa-miR-4436b-3p
- hsa-miR-4441
- hsa-miR-4467
- hsa-miR-4469
- hsa-miR-4476
- hsa-miR-4487
- hsa-miR-4489
- hsa-miR-4492
- hsa-miR-4498
- hsa-miR-4505
- hsa-miR-450a-2-3p
- hsa-miR-451a
- hsa-miR-4524a-5p
- hsa-miR-4524b-5p
- hsa-miR-4632-5p
- hsa-miR-4666b
- hsa-miR-4685-3p
- hsa-miR-4713-5p
- hsa-miR-4731-5p
- hsa-miR-4738-5p
- hsa-miR-4755-5p
- hsa-miR-4760-3p
- hsa-miR-4780
- hsa-miR-497-5p
- hsa-miR-5001-5p
- hsa-miR-5006-3p
- hsa-miR-503-5p
- hsa-miR-5093
- hsa-miR-548v
- hsa-miR-5591-5p
- hsa-miR-572
- hsa-miR-5787
- hsa-miR-603
- hsa-miR-604
- hsa-miR-6165
- hsa-miR-623
- hsa-miR-628-5p
- hsa-miR-629-3p
- hsa-miR-646
- hsa-miR-647
- hsa-miR-664a-3p
- hsa-miR-664b-5p
- hsa-miR-6726-5p
- hsa-miR-6735-5p
- hsa-miR-6754-5p
- hsa-miR-6762-3p
- hsa-miR-6763-5p
- hsa-miR-6778-5p
- hsa-miR-6780b-3p
- hsa-miR-6791-5p
- hsa-miR-6810-5p
- hsa-miR-6814-5p
- hsa-miR-6820-5p
- hsa-miR-6825-5p
- hsa-miR-6838-5p
- hsa-miR-6842-3p
- hsa-miR-6857-5p
- hsa-miR-6867-3p
- hsa-miR-6876-5p
- hsa-miR-6879-5p
- hsa-miR-7106-5p
- hsa-miR-711
- hsa-miR-7113-3p
- hsa-miR-7154-5p
- hsa-miR-761
- hsa-miR-762
- hsa-miR-7843-5p
- hsa-miR-8060
- hsa-miR-8072
- hsa-miR-8075
- hsa-miR-8485
- hsa-miR-873-5p
- hsa-miR-885-3p
- hsa-miR-920
- hsa-miR-93-5p
- hsa-miR-939-5p
- hsa-miR-98-5p
